PMC6547541-13059 2019 1713 MOESM2 ESM.xlsx-Betw DN-Unnamed 75
Homo sapiens, Enrichr library Rummagene signatures

Study: PMC6547541
Set type: gene sets mined from supplementary tables of open-access papers
Resource: https://rummagene.com/

Labelled down (34):
- CAVIN1 (caveolae associated protein 1)
- MNT (MAX network transcriptional repressor)
- MYO1C (myosin IC)
- NEK4 (NIMA related kinase 4)
- NFKB2 (nuclear factor kappa B subunit 2)
- NR1H2 (nuclear receptor subfamily 1 group H member 2)
- NUP85 (nucleoporin 85)
- PIP4P2 (phosphatidylinositol-4,5-bisphosphate 4-phosphatase 2)
- PRLR (prolactin receptor)
- PTPN22 (protein tyrosine phosphatase non-receptor type 22)
- SFPQ (splicing factor proline and glutamine rich)
- SFRP5 (secreted frizzled related protein 5)
- SHROOM3 (shroom family member 3)
- SIX2 (SIX homeobox 2)
- SMAD1 (SMAD family member 1)
- SMARCB1 (SWI/SNF related BAF chromatin remodeling complex subunit B1)
- SMARCC1 (SWI/SNF related BAF chromatin remodeling complex subunit C1)
- SNCA (synuclein alpha)
- SPPL3 (signal peptide peptidase like 3)
- SRSF8 (serine and arginine rich splicing factor 8)
- TADA3 (transcriptional adaptor 3)
- TAF11 (TATA-box binding protein associated factor 11)
- TCF3 (transcription factor 3)
- TFE3 (transcription factor binding to IGHM enhancer 3)
- TICAM1 (TIR domain containing adaptor molecule 1)
- TRIM25 (tripartite motif containing 25)
- TRIM32 (tripartite motif containing 32)
- TRPV4 (transient receptor potential cation channel subfamily V member 4)
- WWC1 (WW and C2 domain containing 1)
- YAP1 (Yes1 associated transcriptional regulator)
- ZBED6 (zinc finger BED-type containing 6)
- ZBTB7A (zinc finger and BTB domain containing 7A)
- ZNF207 (zinc finger protein 207)
- ZNF219 (zinc finger protein 219)
